# phosphorylase kinase activity

Organism: Sus scrofa
Source: Gene Ontology annotations
Aspect: molecular function
Evidence codes: IBA biological aspect of ancestor; IEA electronic annotation

Catalysis of the reaction: 4 ATP + 2 phosphorylase b = 4 ADP + phosphorylase a.

Genes annotated directly (2):
- PHKG2 (phosphorylase kinase catalytic subunit gamma 2): enables, IEA; IBA
- PHKG1 (phosphorylase kinase catalytic subunit gamma 1): enables, IEA

Identifier: GO:0004689
Synonyms: phosphorylase kinase, intrinsic catalyst activity
Parent terms: is a calcium/calmodulin-dependent protein kinase activity
